# BRCA1

Organism: Homo sapiens
Source: Harmonizome dataset MSigDB Cancer Gene Co-expression Modules
Set type: co-expressed gene
Association: gene-gene associations by co-expression of genes across collections of microarray samples
Measurement: gene expression by microarray or RNA-seq

breast cancer 1, early onset. This gene encodes a nuclear phosphoprotein that plays a role in maintaining genomic stability, and it also acts as a tumor suppressor. The encoded protein combines with other tumor suppressors, DNA damage sensors, and signal transducers to form a large multi-subunit protein complex known as the BRCA1-associated genome surveillance complex (BASC). This gene product associates with RNA polymerase II, and through the C-terminal domain, also interacts with histone deacetylase complexes. This protein thus plays a role in transcription, DNA repair of double-stranded breaks, and recombination. Mutations in this gene are responsible for approximately 40% of inherited breast cancers and more than 80% of inherited breast and ovarian cancers. Alternative splicing plays a role in modulating the subcellular localization and physiological function of this gene. Many alternatively spliced transcript variants, some of which are disease-associated mutations, have been described for this gene, but the full-length natures of only some of these variants has been described. A related pseudogene, which is also located on chromosome 17, has been identified. [provided by RefSeq, May 2009] (NCBI Entrez Gene Database, 672)

Genes (264):
SMYD5, MDM2, AMMECR1, ZNF157, JRK, NXPE3, SULT4A1, ZBTB40, DRC3, EN2, PPP1R3D, NPFF, SPA17, RXRG, LPGAT1, NFX1, RFC5, DPT, RPS6KA5, PDK3, SPAG11B, SYT5, CFH, PDE4D, ATP6V0A2,
GPR15, GLE1, SIGMAR1, STAC, CDC73, RBMXL1, ZP2, SLC2A1, PVR, ERC1, EP400, ZNF33B, PPP2R5B, C1orf216, PRIM2, ZNF500, ABO, CDYL, TTI1, FOXD1, RAD51D, UPK1A, GTSE1, KRT86, TTLL4,
SLC4A3, RREB1, DTNA, TTLL5, ELAVL2, CETN3, PAXIP1, MSH3, PLEKHB1, BRWD1, NCKIPSD, GPR18, NEK2, ARFGEF2, RB1CC1, CCNF, ARHGAP11A, TANC2, FIG4, PAX9, SPAST, WBP4, CHD9, TAF5, TMEM184B,
EXTL3, PCF11, NR3C2, PGM3, TPP2, KLHDC10, PIK3CB, AOC4P, ERCC4, POLR2K, ADCY3, ABCC8, RUNX1, IGKV7-3, S100A5, INPP5E, AFF2, LY9, CNKSR1, ATXN3, LTBP4, SURF2, BRCA1, ZBTB33, PART1,
ZBTB22, IKBKE, MFN1, HABP4, GJB5, STAG1, STARD5, PPP1R1A, HNF1A, INSIG2, FGF18, ADAM20, BCL2L11, CRHR1, SULT2B1, COLGALT2, NMT1, CDK8, TBC1D22A, GPR19, REV3L, BNIP1, LORICRIN, NR2C1, IL16,
CPSF4, MSL3, FANCI, MKI67, ITIH3, SLC4A8, CSTF3, ZNF133, TMEM11, TAF5L, TSSK2, SCAMP1, AQP7, SERPINA4, COX6A2, SNX4, PSMF1, TSPAN2, CYP11A1, MGA, PHLDB1, GSS, NTNG2, NRTN, ZNF200,
CLPX, ABCB10, POLR3F, IL13, POU6F1, TAF2, P2RY10, NFAT5, SMG1, CAMK4, CPEB3, RECQL, KRT2, LEPROTL1, CPB2, ZSCAN26, GPATCH8, CADM4, POFUT2, MAD2L1, SYNJ2, ATP8B1, CAMK2G, KRT33A, ZNF134,
IRS2, ATRX, GRIK5, ARL3, PRKACA, NF1, DNAJC16, IL11RA, ABCB9, GNPAT, FPR2, DIMT1, GABRB2, PAX7, KIAA0586, PIK3C2A, NKRF, DKK4, MAGEA9, SLC6A11, USP20, POU6F2, PSG1, TBX19, SUPT3H,
NOS2, ZBTB14, KRR1, SLC16A5, CELA2B, RRP9, ZNF202, SLC22A6, KLRC4, FOSL1, NMT2, HTR7, SLC33A1, SPRED2, MC5R, H3C6, TRIM24, HOXA11, HSPA13, FRYL, MLLT10, PHF10, OR2B6, KAZN, ESR1,
IPO9, IVL, CYP2E1, ATF2, NRP2, NR1I2, FNTB, KLHL18, JADE3, TBXT, HOXD4, HIC2, POLA1, AMFR, RUNX2, TFDP2, COL19A1, PPP1R12B, DNA2, BRINP3, GNG4, POP4, EPHB2, ZNF266, MAP2,
CTRL, COQ7, GRIP2, PPP5C, UBE4B, YAF2, PIAS2, PDE6A, PIGF, BARX2, BMP10, CEP162, FAM153B, RAP1A

Link: http://www.broadinstitute.org/gsea/msigdb/cards/MORF_BRCA1
